Organism: Homo sapiens
Source: Gene Ontology annotations
Aspect: molecular function
Evidence codes: IBA biological aspect of ancestor; IEA electronic annotation; IMP mutant phenotype

Genes annotated directly (1):
- CDK5RAP1 (CDK5RAP1 mitochondrial tRNA methylthiotransferase): enables, IMP PMID:22422838; IEA; IBA

GO term: tRNA-2-methylthio-N(6)-dimethylallyladenosine(37) synthase activity
Catalysis of the reaction: N(6)-dimethylallyladenosine(37) in tRNA + [sulfur carrier]-SH + AH2 + 2 S-adenosyl-L-methionine = 2-methylsulfanyl-N(6)-dimethylallyladenosine(37) in tRNA + [sulfur carrier]-H + 5'-deoxyadenosine + L-methionine + A + S-adenosyl-L-homocysteine + 2 H+.
Identifier: GO:0035597
Synonyms: i6A methylthiotransferase activity; N6-isopentenyladenosine methylthiotransferase activity; tRNA-2-methylthio-N(6)-dimethylallyladenosine synthase activity
Parent terms: is a methylthiotransferase activity; is a catalytic activity, acting on a tRNA
